Organism: Homo sapiens
Source: Harmonizome
Target genes of microRNAs predicted by searching genes for sites matching conserved miRNA seed regions

hsa-miR-4746-3p: SEMA6D, PARVA, SLC18A3, ILF3, NDOR1
hsa-miR-3124-5p: ARL4C, TNNI1
hsa-miR-3944-3p: MMAB, HNF1B, IGDCC3, WDR26, CAVIN1, SH3PXD2A
hsa-miR-516a-5p: MEF2D, LUC7L3, NXPH3
hsa-miR-4800-3p: BAZ2B
hsa-miR-3186-3p: ZNF275, BRSK1, PLXNA1, MELTF
hsa-miR-4655-3p: RER1, CACNG6, KLF3, KCNK3, ZNF618, RGS3
hsa-miR-3677-3p: WNT6, MECP2, PAX6, MN1, ELAVL3
hsa-miR-4485: XPNPEP2, CTDSPL2, RAB35, KLC2
hsa-miR-4750: BLCAP, SH3PXD2A
hsa-miR-891a: BLCAP, DMRTA2, PURB
hsa-miR-3648: LRFN1, SKI, SLC12A5
hsa-miR-3195: ST3GAL2, TBX1, TSSK6
hsa-miR-3615: CSMD2, BLCAP, ZFTA, DAB2IP
hsa-miR-3610: TOP1, ETV3, SOX11, TCF4
hsa-miR-4754: OAZ1, ZNF362, SLC32A1, PPP1R16B, ZNF385A
hsa-miR-4466: GGCX, ZNF385A, CALN1, MIER2, ARK2C, KMT2D
hsa-miR-4665-3p: ZIC1, GSE1, NFIX
hsa-miR-423-3p: RAP2C, PANX2, PABPC1, BCORL1, FAM229A
hsa-miR-4783-5p: SOX12, MTCH2, DDN, HES7
hsa-miR-4634: BRPF1
hsa-miR-3939: PEA15, ARK2C, C8orf82
hsa-miR-4444: XPO1, CSNK2A1, LUC7L3, PEG10
hsa-miR-4655-5p: KSR1, CSNK1D
hsa-miR-4285: SCN5A, NBEAL2
hsa-miR-4537: SOX2, CORO1C, POU3F1
hsa-miR-369-5p: DHX15, RNF111, TTI1, MAP3K13, ITPRIPL2
hsa-miR-671-3p: NMT1, SLC25A1, CACNA1C, XPR1, MBD6
hsa-miR-4670-5p: GPR62, PDPK1, SOX4, CAMTA1, RUNX1T1

Collection: TargetScan Predicted Conserved microRNA Targets
